Organism: Mus musculus
Source: MSigDB 2026.2.Mm, GO biological process

Members (5):
Gfpt1 Gnpda1 Gnpda2 Ogt Gnpnat1

Gene set: GOBP_D_GLUCOSAMINE_METABOLIC_PROCESS
D-glucosamine metabolic process
Exact source: GO:0006041
